Organism: Homo sapiens
Source: miEAA, NPInter mature

microRNAs (21):
- hsa-miR-17-3p
- hsa-miR-16-1-3p
- hsa-miR-106a-3p
- hsa-miR-4262
- hsa-miR-93-3p
- hsa-miR-181b-5p
- hsa-miR-130a-3p
- hsa-miR-106b-3p
- hsa-miR-1229-3p
- hsa-miR-526b-3p
- hsa-miR-23b-3p
- hsa-miR-20a-3p
- hsa-miR-181d-5p
- hsa-miR-23a-3p
- hsa-miR-519d-3p
- hsa-miR-181c-3p
- hsa-miR-20b-3p
- hsa-miR-342-3p
- hsa-miR-181a-3p
- hsa-miR-23c
- hsa-miR-124-3p

microRNA set: INO80D
